idiopathic interstitial pneumonia
Danio rerio, Alliance of Genome Resources disease annotations

A pneumonia located in the lung parenchyma of unknown cause.

Identifier: DOID:2797
Synonyms: diffuse idiopathic pulmonary fibrosis; idiopathic fibrosing alveolitis; idiopathic interstitial pneumonias
Parent terms: is a interstitial lung disease; is a pneumonia
Child terms with annotated genes: cryptogenic organizing pneumonia (2)
Evidence codes: IEA electronic annotation

Associated genes (9):
- ctss1 (cathepsin S, ortholog 1): marker via orthology, IEA based on CTSS (Hsa)
- ctss2.1 (cathepsin S, ortholog2, tandem duplicate 1): marker via orthology, IEA based on CTSS (Hsa)
- ctss2.2 (cathepsin S, ortholog 2, tandem duplicate 2): marker via orthology, IEA based on CTSS (Hsa)
- ctssl (cathepsin S, like): marker via orthology, IEA based on CTSS (Hsa)
- icam3 (intercellular adhesion molecule 3): marker via orthology, IEA based on ICAM1 (Hsa)
- il6 (interleukin 6 (interferon, beta 2)): marker via orthology, IEA based on Il6 (Rno)
- keap1a (kelch like ECH associated protein 1a): marker via orthology, IEA based on KEAP1 (Hsa)
- keap1b (kelch like ECH associated protein 1b): marker via orthology, IEA based on KEAP1 (Hsa)
- mtor (mechanistic target of rapamycin kinase): implicated via orthology, IEA based on MTOR (Hsa)

Further genes annotated to more specific terms (2):
- tnfrsf1a (tumor necrosis factor receptor superfamily, member 1a)
- tnfrsf1b (tumor necrosis factor receptor superfamily, member 1B)
